EML4
Homo sapiens, Enrichr library BioPlex 2017

Set type: proteins that physically interact with the named protein or belong to its complex
Resource: http://bioplex.hms.harvard.edu/

Genes (10):
TUBB3 EML1 TUBB PRPS1 MIA2 FBXO28 TUBB2B TUBB2A TKT PHKG2
